Phenotype: Abnormality of amino acid metabolism
Species: Homo sapiens
Database: Human Phenotype Ontology gene annotations
Description: Abnormality of an amino acid metabolic process.
Identifier: HP:0004337
Parent terms: is a Abnormal metabolism

Genes with this phenotype in their diseases (8):
- AGA (aspartylglucosaminidase): Aspartylglucosaminuria (ORPHA:93, very frequent)
- CBS (cystathionine beta-synthase): Homocystinuria due to cystathionine beta-synthase deficiency (ORPHA:394, very frequent)
- ERCC2 (ERCC excision repair 2, TFIIH core complex helicase subunit): Xeroderma pigmentosum-Cockayne syndrome complex (ORPHA:220295, very frequent)
- ERCC3 (ERCC excision repair 3, TFIIH core complex helicase subunit): Xeroderma pigmentosum-Cockayne syndrome complex (ORPHA:220295, very frequent)
- ERCC4 (ERCC excision repair 4, endonuclease catalytic subunit): Xeroderma pigmentosum-Cockayne syndrome complex (ORPHA:220295, very frequent)
- ERCC5 (ERCC excision repair 5, endonuclease): Xeroderma pigmentosum-Cockayne syndrome complex (ORPHA:220295, very frequent)
- SLC30A10 (solute carrier family 30 member 10): Cirrhosis-dystonia-polycythemia-hypermanganesemia syndrome (ORPHA:309854, occasional)
- TAT (tyrosine aminotransferase): Tyrosinemia type 2 (ORPHA:28378, frequent)
